Organism: Homo sapiens
Source: Enrichr library Enrichr Submissions TF-Gene Coocurrence
Set type: genes that most often occur with a transcription factor in gene lists submitted by users
Resource: http://amp.pharm.mssm.edu/Enrichr

Genes (299):
S100G, NR1D1, TRPM2, AURKB, SERPINB8, TIFA, SGK3, BTG2, FRZB, GFAP, KRT18, HSPB1, AOX1, ATF5, DBP, CELSR1, LOXL2, SCG3, IER3, BDNF, FMO4, BHLHE40, PER1, IL33, SLC6A12,
APOE, STEAP4, CCND2, EPHA3, CXCR4, F3, LPAR1, GLDC, SERPINA10, FGL1, MOCOS, RGS2, CDKN1A, TSC22D3, SULT1C2, CADPS2, PLS1, KLF4, NUPR1, DHRS3, C1QTNF1, FMOD, DDR2, NHERF1, ARL4D,
TAC1, ARC, FADS1, IFIT3, PLK2, MELTF, JUP, ADAM8, TTR, PTGER3, SLURP1, ANGPT2, MAP4K5, RAB34, SEZ6L, NCOA3, CISH, S100A6, ETS2, B3GALT2, FOSB, PKN1, KCNMB3, TNC, TPPP,
CD36, INMT, EGR2, AKAP12, PDPK1, GADD45B, MEIS2, MLF2, PTGS2, CD14, IGF2, CACNA1A, DUSP1, PXDN, IGF1, SLC2A1, SLA, GADD45G, NR5A1, IRF7, GATA3, KLHDC7A, CHEK2, TESC, MST1,
IGFBP5, A2M, CEBPB, FANCA, FGFR3, CDH19, FABP5, ISL1, ALDH1A1, DHX8, FGL2, HJV, BCL6, GSTA3, DUSP6, PTGDS, NRP2, THBS1, MLXIPL, THRSP, RASD1, CSRNP1, ITIH3, ZFP36L1, EFNA2,
MYC, TGM2, TNFAIP6, PCP4, PPP1R3C, ABCB1, LHX2, GADD45A, MRTFA, ESR1, GDF15, G0S2, CP, DCN, CYP21A2, SGK1, CRYAB, UPP2, PON1, MAFB, LRIG1, HMGCS2, LCN2, PLPP3, SERPING1,
PLIN4, RARA, PGF, CEBPD, CACNA1S, OSGIN1, ID2, CRP, CEBPA, TXNIP, CCN1, RDH5, ALDOC, ENPP2, SERPINF2, EGR1, BCL3, GLUL, ABCC8, WSB1, JUN, AGT, PHLDA1, FGA, NFKBIZ,
SNCG, HSPB8, FOSL2, CRYM, PDK4, FOXQ1, CLU, NPPC, EPHX1, OCLN, CPE, PIM3, TINAGL1, DDIT4, EDN1, SRCIN1, VSIG2, QPCT, FKBP5, ADH7, LGALSL, NOL6, TAGLN3, POLR2D, PCDHB16,
SLC6A2, CD7, HOOK2, PROM1, KHSRP, CA3, THBD, SOX11, LPL, HECA, S100A9, DMTF1, SARM1, MME, IGFBP6, FOS, ID3, BTC, F5, GPX3, C3, ZFP36, SERPIND1, VIT, NNAT,
MYB, EFEMP1, STMN2, CPNE1, STAT3, CFH, MYCN, DDC, TUBA8, CHD6, TRIB3, CYP1A1, GNMT, ARID5A, HOOK1, EFNA1, SLC13A5, CCNB2, ICAM1, PAEP, JUNB, PPARG, LRG1, VTN, GPD1,
APOA2, SOWAHA, NR4A1, IGFBP1, NPTX1, GRIN2C, LGALS3, IRS2, CPA4, CHGA, SBDS, MAP1B, NFIL3, CXCL10, FBF1, ATF3, COL1A1, LGALS12, CCL2, PRG2, CAMK2B, FN1, KRT80, PRKCSH, PPP1R1B,
FGG, RRAGD, CXCL2, FGB, CXCL14, DPYSL2, COLEC11, SOCS2, SOCS3, USP2, PTP4A3, PLAC8, SOAT2, NEUROD1, CD9, PSMA7, SOX9, FGF1, ID1, HMOX1, S100A8, SLC25A25, DLC1, SPP1

Gene list: SEBOX
